Organism: Schizosaccharomyces pombe
Source: Gene Ontology annotations
Aspect: cellular component
Evidence codes: ISO sequence orthology

Genes annotated directly (2):
- ina17 (mitochondrial F1-FO ATP synthase peripheral stalk assembly factor Ina17): part of, ISO
- ina22 (protein Ina22): part of, ISO

GO term: INA complex
A protein complex located in the inner membrane of mitochondria that is involved in the assembly of the peripheral (or stator) stalk of the mitochondrial proton-transporting ATP synthase (also known as the F1F0 ATP synthase). In budding yeast, this complex includes Ina22p and Ina17p.
Identifier: GO:1990524
Synonyms: INAC
Parent terms: is a inner mitochondrial membrane protein complex
